Organism: Homo sapiens
Source: Harmonizome dataset HMDB Metabolites of Enzymes
Set type: metabolite
Association: protein-metabolite associations by manual literature curation
Measurement: association by literature curation

Genes (34):
APOA1, APOA4, APOA5, APOB, APOC3, APOE, CD36, CEL, CES1, CETP, CPT1A, CPT1B, CPT2, DGAT1, DGAT2, LIPA, LIPC, LIPE, LIPF, LIPG, LPL, MGLL, MOGAT1, MOGAT2, MOGAT3,
MTTP, P4HB, PLB1, PNLIP, PNLIPRP1, PNLIPRP2, PNPLA3, PNPLA4, SLC27A1

Gene list: TG(18:0/22:1(13Z)/24:1(15Z))
Link: http://www.hmdb.ca/metabolites/HMDB45030
